decreased vacuolar glutamate level
Schizosaccharomyces pombe, PomBase single-locus phenotype annotations

A cell phenotype observed in the vegetative growth phase of the life cycle in which the amount of L-glutamate measured in the vacuole is lower than normal.

Identifier: FYPO:0001608
Synonyms: decreased level of glutamate in vacuole; decreased vacuolar glutamate level during vegetative growth; decreased vacuolar L-glutamate level; reduced level of glutamate in vacuole; reduced vacuolar glutamate level
Parent terms: is a decreased cellular glutamate level; is a decreased level of substance in vacuole

Genes whose perturbation gives this phenotype (1):
- atg22 (vacuolar amino acid transmembrane transporter Atg22): atg22delta (deletion, Substance quantification) PMID:21307582
